Organism: Dictyostelium discoideum
Source: Gene Ontology annotations
Aspect: biological process
Evidence codes: IBA biological aspect of ancestor; IDA direct assay

Genes annotated directly (2):
- magoh (mago nashi protein): involved in, IBA
- capB (hypothetical protein): involved in, IDA PMID:21667333

GO term: nuclear mRNA surveillance of spliceosomal pre-mRNA splicing
The set of processes involved in identifying and degrading incorrectly spliced pre-mRNAs within the nucleus.
Identifier: GO:0071030
Synonyms: nuclear mRNA quality control of incorrectly spliced pre-mRNA; nuclear RNA catabolic process of incorrectly spliced pre-mRNA
Parent terms: is a nuclear mRNA surveillance
